Organism: Canis lupus familiaris
Source: Gene Ontology annotations
Aspect: biological process
Evidence codes: IEA electronic annotation

Genes annotated directly (1):
- RFK: involved in, IEA

GO term: riboflavin biosynthetic process
The chemical reactions and pathways resulting in the formation of riboflavin (vitamin B2), the precursor for the coenzymes flavin mononucleotide (FMN) and flavin adenine dinucleotide (FAD).
Identifier: GO:0009231
Synonyms: riboflavin anabolism; riboflavin biosynthesis; riboflavin formation; riboflavin synthesis; vitamin B2 biosynthesis; vitamin B2 biosynthetic process
Parent terms: is a riboflavin metabolic process; is a water-soluble vitamin biosynthetic process; is a flavin-containing compound biosynthetic process
